Organism: Homo sapiens
Source: miEAA, miRBase Seed family mature

microRNAs (1):
- hsa-miR-1233-3p

microRNA set: GAGCCCU
